Disease: hyperphosphatasia with impaired intellectual development syndrome 2
Species: Homo sapiens
Database: GenCC gene-disease validity submissions
Identifier: MONDO:0013882

Genes (1):
- PIGO (phosphatidylinositol glycan anchor biosynthesis class O): strong (autosomal recessive, Illumina) PMID:2833824 PMID:22683086; strong (autosomal recessive, Labcorp Genetics (formerly Invitae)) PMID:22683086 PMID:24049131; definitive (autosomal recessive, G2P) PMID:22683086; strong (autosomal recessive, PanelApp Australia) PMID:22683086 PMID:28337824
